cellular response to misfolded protein
Schizosaccharomyces pombe, Gene Ontology annotations

Any process that results in a change in state or activity of a cell (in terms of movement, secretion, enzyme production, gene expression, etc.) as a result of a misfolded protein stimulus.

Identifier: GO:0071218
Parent terms: is a cellular response to topologically incorrect protein; is a response to misfolded protein
Child terms with annotated genes: cytoplasm protein quality control by the ubiquitin-proteasome system (5); nuclear protein quality control by the ubiquitin-proteasome system (6)
Aspect: biological process
Evidence codes: IBA biological aspect of ancestor; IMP mutant phenotype; ISO sequence orthology

Genes annotated directly (5):
- hsp104 (heat shock protein Hsp104): involved in, IMP PMID:24936793; IMP PMID:25543137
- hsp16 (heat shock protein Hsp16): involved in, IMP PMID:24936793
- SPOM_SPAC11E3.14 (uncharacterized protein): involved in, ISO
- SPOM_SPBC17A3.05C (J domain-containing protein): involved in, IBA
- SPOM_SPBC83.16C (uncharacterized protein): involved in, ISO

Further genes annotated to more specific terms (11):
bag102, cdc48, cut8, doa10, fes1, pib1, san1, ubc6, ubc7, ubp3, uch2
